TGIF2 (TGFB induced factor homeobox 2)
Homo sapiens, ChIP-Atlas target genes

Method: ChIP-seq peaks within 1 kb of the transcription start site, averaged over public experiments; at most 1,000 genes are listed

Genes ranked by mean peak score (1000):
NPAS4, XKR7, CPEB4, IQSEC3, GLRA1, CELSR3, HTR5A, SCFD2, MFSD1, ATP6V0D1, PRADC1, CCT7, MTFR2, SMIM5, MTRNR2L2, L1CAM, SHCBP1, EPHA10, RUNDC3B, RAB37, CPLX2, NOL8, CENPP, RNF166, CTU2,
CHPT1, CYB5R4, NUF2, CKAP2L, MTRNR2L8, ZGRF1, LARP7, YARS1, S100PBP, TMEM186, PMM2, LHFPL5, AP3D1, DUS3L, ZNF688, CHGB, MAPK8IP2, NET1, EXOSC5, BCKDHA, COMMD9, MYBL2, SNAP25, SCRT1, FAF1,
AGFG2, ZFYVE1, NTSR2, DPP8, THADA, WASHC2C, SST, QTRT1, PTPRN, COBLL1, WASHC2A, IPO4, NDUFAF5, ESF1, STMN3, ATP6V1H, BARHL1, PIAS1, NAPA, MMP24, HERPUD1, HMGB1, ANK1, SLC39A3, LRRC59,
RWDD1, RANBP3, NME1-NME2, NME1, MCOLN1, NOCT, EIF2B3, TSPAN4, POLR2L, TOPBP1, TF, INPP5K, B3GAT3, NARF, UNC80, ZSWIM3, ACOT8, ZNF529, ZNF382, HES3, EIF2S1, ATP6V1D, GRM1, VPS53, ADCK5,
H4C15, H4C14, RCAN1, NCAPG, PLEKHM3, TGIF1, VGF, OGDHL, RTTN, TCF19, CCHCR1, VWC2L, RAD51AP1, FERRY3, GREB1, SCGN, TMEM181, CCDC92B, PUSL1, ACAP3, TTLL11, TUBD1, RPS6KB1, RUMY3, TPH2,
TRIP4, NEURL2, CTSA, KCNH6, SLC12A5, NPPB, ASB8, VARS1, NDUFAF1, CD320, SCRN3, CIRSR, DNAJC6, KDM5A, CCDC77, STX16, FANCD2, SVOP, PGBD5, IFT38, SRGAP2B, RUMY4, RAD54L, ABT1, CDK5RAP1,
FBXO3, ADAT1, TCIRG1, SEZ6, REXO5, ERI2, WIPI1, SRGAP2C, RUMY2, RRP8, ILK, CHRM4, ZMAT3, RRP15, KCNK12, CHGA, TM4SF5, TK1, AP3B2, CWC25, NRSN1, TXNDC16, GPR137C, UTP25, SLC38A1,
CLEC16A, VNN3P, MRPL44, INTS12, GSTCD, C2orf69, PIK3R3, DSN1, SRGAP2, RUMY1, XRN2, PDE1C, POLR1F, SUGP2, ARMC6, PBK, TIMM9, KIAA0586, CNTRL, SLC25A46, SORT1, H4C12, GPT, SLC7A6OS, PRMT7,
TMEM140, ZZEF1, CYB5D2, SLC35H1, MED11, LARS2, HPCA, GRM2, PRPF18, CFAP20, FBXO8, CEP44, WDR26, PDSS1, GDAP1L1, BICDL1, SAR1B, STAT3, H4C3, PDE4C, NUP54, NUDT15, SNX17, GTF3C3, CENPW,
CCDC86, TAF5, MST1, ZNF26, ATOSA, RIOK3, TEDC2, SCRT2, TNFRSF21, PC, CDC6, NOL7, SRRM3, OPA1, TCP11L2, BUB1B, NAGK, MARCHF8, ZNF165, PUS1, G6PC3, MAF, MARS2, YPEL5, WDR74,
NRL, GTF2H3, EIF2B1, RPL24, ZAR1L, BRCA2, MIGA1, CDIP1, IRF9, NDUFB3, HYCC2, INPP1, SYNJ1, MFF, USPL1, ZNF530, RGPD2, RGPD1, KCNH4, EPS15, CSTF1, CRH, AURKA, AAR2, FARSB,
ERI1, NDUFS3, KBTBD4, MRPL27, EME1, COX16, SPNS1, RFC3, SMPD1, GPR78, KLHL12, POC5, HADH, YIPF4, PPIH, ARL6IP1, STOML1, VPS50, SGO1, MMUT, HEPACAM2, GRN, GMDS, CENPQ, TACO1,
MTHFD1L, XRCC2, DCTN3, SEC14L1, EDC3, KDM2A, CDIN1, HS3ST2, CLK1, WDR36, EIF1AD, BANF1, ATP5MC1, COPS7B, SARS1, MBD6, HRH3, MPHOSPH10, MCEE, INAFM2, DUSP10, NPM1, MRM3, GLOD4, PRKAR1A,
KATNA1, USP30, INPP5B, SEZ6L2, ASPHD1, ZBTB43, PAXBP1, KIDINS220, VRK1, TRMT6, SCAMP5, SASS6, PRMT5, MCM8, LONP2, H4C11, DCAF11, ABCC11, TMEM175, GAK, TIAL1, HDAC2, CCNB2, AURKB, AARS2,
CEP55, LAMTOR3, SKA2, PRR11, ZFP91, VPS33A, SCLT1, CHRNB2, C4orf33, UCHL5, RO60, PLK1, NFKB1, ATR, ACVR1, NOP58, MKI67, COG7, TSEN54, NDUFS7, CASKIN2, MNAT1, TMEM242, GID8, DIDO1,
DDX1, NT5C2, CRCP, GMNN, SLX1B, SLX1A, LAMP1, HINT3, BOLA2B, BOLA2, SUPT7L, SLC4A1AP, SLC16A6, MKS1, KIF3B, GCFC2, ARSG, ABCA3, KIF15, KIAA1143, PSMD3, CCNA2, PMS2, AIMP2, WTAP,
SOD2, HEATR5A, HCFC2, GLT8D2, ZNFX1, VAMP5, BOLA2-SMG1P6, DOP1A, PAQR4, RPS7, UBQLN1, LTV1, STX18, S100A8, ZMPSTE24, CCDC146, TRIM37, TOMM5, RSL1D1, ANKRD13A, ECSIT, CHFR, PNPT1, NPDC1, ARMC1,
NUP35, CLN8, PBRM1, MRPS18C, HIRIP3, HELQ, GNL3, E2F3, MON1A, MED23, ANAPC1, SMARCD2, DIP2C, CENPA, WFDC3, DNTTIP1, TMEM167B, TBC1D19, HEATR5B, GPATCH11, CSRNP1, WIZ, TIMM22, SLC45A4, PRR3,
GNL1, DCAF10, XPO5, POLH, GINS1, BLM, RXYLT1, PEX3, ING5, ATIC, ADAT2, SF3A3, NSA2, GJA10, GFM2, TANK, RFC1, PLAG1, CHCHD7, MRPL40, HIRA, PTPRS, MARCHF4, EXOC2, IARS1,
ZNF142, CTXN2, BCS1L, AP3S2, KIAA0232, TICRR, CCDC88A, TMCO1, HEXA, FANCM, ZSCAN22, TTK, HAUS5, PDCD11, ATP5MK, ZNRF2, TSPAN10, NPLOC4, MRPL53, ANKRD36, TPX2, F7, DSTYK, BIRC5, KIF23,
WDR47, NABP1, MAD2L1, PPIG, DEPDC1, DPH1, RARS2, PRCC, ORC3, ZNF778, RPS13, POLR1B, PLCL1, NFE2L2, MIS18A, KLF11, VPS25, PRCP, NOP16, HIGD2A, FAM227B, DTWD1, DDIAS, CLTB, CDK4,
CTNNB1, ZNF714, RNF214, PCSK7, NLE1, PRDX1, MAK16, NOL10, NEIL3, MOB4, LYRM4, HTR1A, FARS2, THOC1, PINX1, JPT1, DUS2, DDX28, SNRPB2, PDE12, ANKRD36C, ACSL6, IFT56, TRIAP1, NCAPH,
NAA20, C19orf53, AK2, GPN3, FAM216A, CCL20, PLA2G15, MICAL2, LOC112694756, ITGB3BP, GRIA2, EFCAB7, CEP43, GPR158, COMMD4, ATAD5, ZNF791, ZNF490, WDR46, PFDN6, MRPL39, IFT172, FASTKD2, CLASP1, RPL31,
PKLR, MRPS14, FOXJ3, CCNL1, CALM2, RNF130, KAT6A, TEFM, NAT10, C17orf75, BACE1, ZBTB40, TRMT61B, SRSF2, SCG3, MFSD11, CCDC150, URB1, PPT2, SETD6, PSMC2, DNAJC25-GNG10, DNAJC25, MEIS1, TMEM18,
RRP12, SGTA, SAYSD1, PGBD4, EMC7, ARPC2, PBLD, HNRNPH3, ACSL3, RMDN3, PLK4, HEMK2, CPQ, BCAS3, UCHL3, COMMD6, ZSCAN25, ZNF92, SLC35A3, ATP6V1B2, ABHD1, YIF1A, LAP3, MRPS31, COX10,
MDC1, NUP107, NOL6, MYBL1, GTSE1, SLC25A51, RNASEH1, TMEM41A, RTF2, RPS6KA5, HSP90AB1, DGLUCY, USF2, ITPK1, EXOSC6, RNASEK, RBM28, ZFPM1, SHQ1, RBM45, PTPN1, NOP9, MOSPD2, FANCB, DHRS1,
FIGN, DPY19L4, RPF2, STAT1, SLC35F5, KIFC1, CYLD, SNRPB, PCNA, WDR24, MITD1, MATCAP2, ANLN, SEC62, HEXIM1, GPATCH4, ANAPC5, FOSL2, CIMIP5, NPAT, H4C2, ATM, ABL2, ZBED11, CNPY3,
KDM3A, CISD1, TERF2IP, PMPCA, KARS1, ENTR1, EIF3CL, EIF3C, KIF20A, EVI5, BRD8, SIRT4, MTRNR2L9, RBL1, GINM1, USP32, SRFBP1, SNRPC, GPR6, VPS35, HMGA1, ASL, RECQL, NUFIP1, MRPL58,
GPALPP1, GOLT1B, SSNA1, MRPL19, SLC61A1, KANSL3, HBQ1, GPN1, GLT8D1, FRA10AC1, CCDC121, ANAPC2, ZNF461, UBR3, METTL1, EEF1AKMT3, HIPK1, VMP1, PTRH2, NMS, UBALD2, TOB2, SLF1, ODC1, KIAA0825,
EXO1, ESCO2, DDX49, COPE, ZNF292, UTP20, DUS1L, TBL3, RCCD1, PET117, LPIN1, KAT14, CRB1, ZNF622, RRM2, PARG, BAIAP2, FBXO25, BMS1, SYNRG, NBPF1, CRLS1, CPNE4, SUPV3L1, DDX39A,
CCNB1, ZNG1A, UBA52, OGT, TSR3, STOML2, HYKK, GNPTG, EPM2A, COQ10B, UTP23, KNL1, ALG14, ZNF441, NAT8, METTL3, DNAJC2, PPP2R5B, TSN, TATDN3, SGO2, RAMAC, NSL1, LIG3, ALG1,
RMND5A, EIF2D, DAXX, TRMO, STAU1, SPAG4, SECISBP2L, DDX27, DBF4B, CEP128, TMA16, NPRL2, NFX1, CYB561D2, CDK7, OSER1, ZWINT, SMAP2, GMCL1, DDX18, CPPED1, KMT2D, TPRKB, SLC1A5, EBNA1BP2,
CFAP57, BCL6, PTRHD1, CENPO, CDC20, CCNC, C6orf89, METTL2A, SLC25A16, GOSR1, CRNKL1, CFAP61, CDK1, AOX1, TTC32, IBA57, PREPL, MOCS3, LSM5, LDAH, FITM2, DPM1, CFDP1, CAMKMT, TBP,
PSMB1, NDUFAB1, LRPPRC, DCP1A, CDK12, ZNF23, TIGD1, PPIL4, EIF4E2, CEP295, MVK, MLXIP, EDC4, DTD2, RANBP2, RAD54L2, ENTPD8, E2F6, TOP1, SDAD1, PHYHIPL, NDUFV1, GTF3C5, DDX19B, RPTOR,
MTIF2, LSG1, GTF2B, GOT2, EIF3B, WDR43, VTA1, TTLL4, NSMCE4A, NMBR, ZC2HC1C, TINF2, GSPT1, FAM219A, DNAI1, ANAPC11, ALYREF, ADRM1, ACYP1, UBL5, SLC7A11, SERINC3, LEMD3, TTI2, POLD3,
NSG2, MRPL21, IGHMBP2, DHX37, CKS2, RABGGTB, POLE4, HAGH, GGT7, GBA1, FDX2, FAHD1, CPSF1, PDK1, MCM10, UBR2, UBOX5, TMEM230, SLBP, NVL, LRRC37A3, KDM5B, IQGAP3, FASTKD5, CCAR2,
ACTL6B, ZBTB9, ELF2, SYS1, SF3B6, HIBCH, FAM228B, VPS4A, RPS6, PSMF1, ISY1-RAB43, ISY1, ZNF181, ILF3, CEP135, PNPO, GTF2H2, ZNF84, UBE2Q1, TFRC, AFG2A, SELENOT, RNMT, NUDT6, MIA2,
MIMS1, ANKHD1-EIF4EBP3, ANKHD1, TRMT44, NEDD9, MLLT1, GPATCH1, DZIP3, CIP2A, ACOX3, SAP30, MRPS35, VAC14, RANBP6, RAB5IF, LNPK, KIAA1586, IQCB1, EAF2, ARL6IP5, TRMU, SLC25A10, RTEL1, NDC80, MTMR1,
METTL4, EPOP, HAPSTR1, SNRPD1, RPS26, DBI, CKMT1A, C2orf76, SUGCT, SNAP47, RPS29, PDHB, NAGPA, MPLKIP, LRR1, JMJD4, HNRNPLL, DHODH, ATG7, ZFPL1, SLC60A2, GARS1, CDCA5, RNH1, RAD18,
POLR2J3, DNAJC3, TOB1, NOC3L, KIF18B, KDM1A, GID4, DNAJC24, DCDC1, ATPAF2, ALKBH2, RMI2, RBBP5, GTF2H2C_2, AKR1C1, ABCB6, PGRMC2, ZNG1E, WASHC5, SNU13, POLR3E, NUP93, NSMCE2, KIZ, HM13
